GOBP_CELLULAR_RESPONSE_TO_AMMONIUM_ION
Mus musculus, MSigDB 2026.2.Mm, GO biological process

cellular response to ammonium ion

Exact source: GO:0071242

Members (5):
Cps1, Gria1, Kcnq3, Ass1, Slc1a1
